GO term: stem cell development
Species: Canis lupus familiaris
Database: Gene Ontology annotations
Description: The process whose specific outcome is the progression of the stem cell over time, from its formation to the mature structure. Cell development does not include the steps involved in committing a cell to its specific fate.
Identifier: GO:0048864
Parent terms: is a cell development; part of stem cell differentiation
Child terms with annotated genes: neural crest cell development (41)
Aspect: biological process
Evidence codes: IEA electronic annotation

Genes annotated directly (2):
- MSI2 (musashi RNA binding protein 2): involved in, IEA
- PTPRC (protein tyrosine phosphatase receptor type C): involved in, IEA

Further genes annotated to more specific terms (41):
CORO1C, EDN1, EDNRA, ERBB4, FN1, GFAP, HAND2, HTR2B, JAG1, KBTBD8, LOC479761, LOC609612, NOLC1, NRP1, NRP2, PEF1, PHACTR4, SEMA3A, SEMA3B, SEMA3C, SEMA3D, SEMA3E, SEMA3F, SEMA3G, SEMA4A,
SEMA4B, SEMA4C, SEMA4D, SEMA4F, SEMA4G, SEMA5A, SEMA5B, SEMA6A, SEMA6B, SEMA6C, SEMA6D, SEMA7A, SNAI2, SOX10, SOX8, TCOF1
